Organism: Arabidopsis thaliana
Source: Gene Ontology annotations
Aspect: molecular function
Evidence codes: IBA biological aspect of ancestor

Genes annotated directly: enables, IBA (7):
GAE4, HCF173, GAE3, GAE2, GAE6, GAE5, GME

Further genes annotated to more specific terms (35):
MUR4, UGE5, NRS/ER, UGE2, AT4G23730, AT3G17940, AT5G15140, UGE1, AT1G15410, AT3G01260, AT3G61610, AT3G01850, AT3G53580, AT3G47800, AT4G20460, AT5G66530, UGE3, MFP2, AT4G02850, AT5G57330, NDF5, MEE25, AT4G25900, DUR, RPE,
AT1G63290, GAE1, AT5G14500, AT3G01590, MUM4, RHD1, SR, PPOX, AIM1, PnsB2

GO term: racemase and epimerase activity
Catalysis of a reaction that alters the configuration of one or more chiral centers in a molecule.
Identifier: GO:0016854
Parent terms: is a isomerase activity
Child terms with annotated genes: racemase and epimerase activity, acting on amino acids and derivatives (4); racemase and epimerase activity, acting on hydroxy acids and derivatives (2); racemase and epimerase activity, acting on carbohydrates and derivatives (34); NAD(P)HX epimerase activity (1)
